Disease: Diaphanospondylodysostosis
Species: Rattus norvegicus
Database: Rat Genome Database disease ontology annotations
Identifier: DOID:9000836
Synonyms: defect in vertebral ossification with nephrogenic rests
Parent terms: is a dysostosis; is a Craniofacial Abnormalities
Evidence codes: ISO sequence orthology

Genes annotated directly (1):
- Bmper (BMP-binding endothelial regulator): ISO from CTD; ISO from OMIM; ISO from ClinVar PMID:20869035
